iModulon: BexR iModulon
Species: Pseudomonas aeruginosa PAO1
Database: iModulonDB, dataset precise364
Regulator: BexR
Function: Virulence factor AprA
Category: Miscellaneous Metabolism
Overlap with the known regulon: precision 40%, recall 100%
Method: independent component analysis of an RNA expression compendium
Expression variance explained: 0.27%

Member genes:
- PA0571: hypothetical protein [Function unknown]
- PA0572: hypothetical protein [Carbohydrate transport and metabolism]
- PA1202: hydrolase [Secondary metabolites biosynthesis, transport, and catabolism]
- PA1203: hypothetical protein [Post-translational modification, protein turnover,and chaperones]
- PA1204: NAD(P)H-dependent FMN reductase [Function unknown]
- PA1205: quercetin 2,3-dioxygenase [Function unknown]
- PA1206: hypothetical protein [Function unknown]
- kefB (PA1207): glutathione-regulated potassium-efflux system protein KefB [Inorganic ion transport and metabolism]
- aprA (PA1249): alkaline metalloproteinase [Secondary metabolites biosynthesis, transport, and catabolism]
- gcd (PA2290): glucose dehydrogenase [Carbohydrate transport and metabolism]
- PA2428: hypothetical protein [Function unknown]
- PA2430: hypothetical protein [Defense mechanisms]
- PA2431: hypothetical protein [Function unknown]
- bexR (PA2432): bistable expression regulator BexR [Transcription]
- PA2433: hypothetical protein
- PA2696: transcriptional regulator [Transcription]
- PA2697: hypothetical protein [Function unknown]
- PA2698: hydrolase [Secondary metabolites biosynthesis, transport, and catabolism]
- PA2699: hypothetical protein [Function unknown]
- pagL (PA4661): lipid A 3-O-deacylase [Cell wall/membrane/envelope biogenesis]
